# cell migration involved in gastrulation (GO:0042074)

Organism: Danio rerio
Source: FishEnrichr library GO Biological Process GeneRIF Predicted zscore
Set type: genes predicted for the term from their co-expression with genes already linked to it

Genes (100):
adar, ajuba, akap12b, akt2, alcamb, amotl2a, anln, apela, arf1, aspm, cad, ccnd1, ccne1, cdc25b, cdh1, cdt1, cdx4, cemip2, cers2b, chd7, chd8, crabp2b, ctcf, ctnna1, ctnnb2,
cyp26a1, ddx39ab, dld, dtl, dvl2, efnb2b, elavl1a, ephb4b, esco2, etv4, fbl, fgf3, fgfr1a, fzd7a, gata6, gpc4, gspt1l, hcfc1a, hdac1, heatr1, her1, itga5, krt8, lamb1a, lft1,
metap2b, ncapd2, ncaph, nolc1, nucleolin, pak4, panx1a, pard6gb, pcna, pes1, pip5k1aa, pkd2, plxnb2a.1, pou5f3, prpf8, rac1a, racgap1, rad21a, rarab, rbpja, rock2a, ror2, ruvbl2, ryk, sae1,
sall4, slc16a1b, slc43a1a, smad5, smarca4a, smo, snai1a, snu13b, sox11b, sp5l, ssrp1a, sulf1, tbx16, tbxta, tdgf1, tnpo2a, ttk, uhrf1, utp25, vangl2, wee1, wls, wnt5b, yap1, ybx1
